Organism: Macaca mulatta
Source: Gene Ontology annotations
Aspect: biological process
Evidence codes: IEA electronic annotation

Genes annotated directly (1):
- HPRT1 (hypoxanthine phosphoribosyltransferase 1): involved in, IEA

GO term: guanine salvage
Any process that generates guanine, 2-amino-6-hydroxypurine, from derivatives of it without de novo synthesis.
Identifier: GO:0006178
Parent terms: is a purine nucleobase salvage; is a guanine biosynthetic process
